hook
Caenorhabditis elegans, Alliance of Genome Resources curated wild-type expression

A small lump on the gubernaculum of the male tail. This structure lies on the ventral surface just anterior and central to the base of the spicule openings and contains a sensory structure called the hook sensillum.

Identifier: WBbt:0008425
Parent terms: is a Anatomy; part of male genital

Genes expressed here (2):
- smp-2 (Sema domain-containing protein): (Nematoda Life Stage, in situ reporter) PMID:15073148
- smp-1 (Sema domain-containing protein;Semaphorin-1A): (Nematoda Life Stage, in situ reporter) PMID:15073148
